Organism: Rattus norvegicus
Source: Gene Ontology annotations
Aspect: biological process
Evidence codes: IBA biological aspect of ancestor; IEA electronic annotation; ISO sequence orthology; ISS sequence or structural similarity

Genes annotated directly (4):
- Asf1a (anti-silencing function 1A histone chaperone): involved in, IBA; ISO
- Chaf1b: involved in, IEA; ISO
- Nasp (nuclear autoantigenic sperm protein): acts upstream of or within, ISS; ISO | involved in, ISS; IBA; IEA; ISO
- Ubn1 (ubinuclein 1): involved in, IEA; ISO

Genes annotated directly: involved in, ISO (6):
- Chaf1a
- Cabin1 (calcineurin binding protein 1)
- Asf1b (anti-silencing function 1B histone chaperone)
- Hat1 (histone acetyltransferase 1)
- Rbbp4 (RB binding protein 4, chromatin remodeling factor)
- Rbbp4l1 (RB binding protein 4, chromatin remodeling factor like 1)

GO term: DNA replication-dependent chromatin assembly
The formation of nucleosomes on newly synthesized DNA, coupled to strand elongation.
Identifier: GO:0006335
Parent terms: is a chromatin organization
